Organism: Caenorhabditis elegans
Source: WormBase anatomy annotations

Genes expressed here (1):
- ina-1 (Integrin alpha ina-1): WBPaper00050256

Structure: ut2 anterior
ut2 of anterior gonad arm.
Identifier: WBbt:0008161
Parent terms: is a ut2
